GO term: presynaptic endosome
Species: Drosophila melanogaster
Database: Gene Ontology annotations
Description: An endosome present in the presynapse that fuses with endocytic vesicles arising in the presynaptic endocytic zone. This organelle is believed to be involved in regeneration of synaptic vesicles.
Identifier: GO:0098830
Parent terms: is a endosome; part of presynapse
Aspect: cellular component
Evidence codes: IBA biological aspect of ancestor; IDA direct assay; IEA electronic annotation

Genes annotated directly (3):
- g (garnet): is active in, IBA
- Rab5 (Rab5): colocalizes with, IDA PMID:12743108 | located in, IEA
- Snx16 (Sorting nexin 16): is active in, IDA (part of neuromuscular junction) PMID:21464232
